Therapeutic Target Database, clinical trial target

Drugs by highest clinical status
Phase 2: APX005M (agonist); ASKP-1240; CFZ533 (inhibitor); KPL-404; Iscalimab; Frexalimab; Dazodalibep; AT-1501; BI 655064 (inhibitor)
Phase 1: ABBV-323 (antagonist); RG6189; CP-870,893; CDX-1140; YH003; NG-350A; SL-172154; GEN1042
Terminated: HuCD40L (binder); RhuCD40L (binder)
Investigative: PG-120; CD154 (binder); Human CD40 agonist ligand (agonist); Anti-CD40-XTEN (antagonist); YH008

Function: Transduces TRAF6- and MAP3K8-mediated signals that activate ERK in macrophages and B cells, leading to induction of immunoglobulin secretion. Receptor for TNFSF5/CD40LG.
Class: Cytokine receptor
Synonyms: Tumor necrosis factor receptor superfamily member 5; TNFRSF5; CDw40; Bp50; B-cell surfaceantigen CD40; B-cell surface antigen CD40
Gene: CD40
Target: CD40L receptor (CD40)
